Hashimoto's encephalitis
Homo sapiens, Enrichr library DisGeNET

Set type: genes associated with a disease
Resource: https://www.disgenet.org

Genes (13):
- TRPV1 (transient receptor potential cation channel subfamily V member 1)
- MOG (myelin oligodendrocyte glycoprotein)
- IL10 (interleukin 10)
- MIR17HG (miR-17-92a-1 cluster host gene)
- NEK7 (NIMA related kinase 7)
- NCOA5 (nuclear receptor coactivator 5)
- NLRP3 (NLR family pyrin domain containing 3)
- HIF1A (hypoxia inducible factor 1 subunit alpha)
- ASF1A (anti-silencing function 1A histone chaperone)
- CRTC2 (CREB regulated transcription coactivator 2)
- S1PR1 (sphingosine-1-phosphate receptor 1)
- DUSP4 (dual specificity phosphatase 4)
- GABBR1 (gamma-aminobutyric acid type B receptor subunit 1)
